# PMC8390644-41467 2021 25107 MOESM6 ESM.xlsx-Naive BRG1-KD Significant-Gene AR

Organism: Homo sapiens
Source: Enrichr library Rummagene transcription factors
Set type: gene sets mined from supplementary tables of open-access papers
Resource: https://rummagene.com/

Genes (41):
- KLHL13 (kelch like family member 13)
- PDE1B (phosphodiesterase 1B)
- TRIM64 (tripartite motif containing 64)
- ZNF438 (zinc finger protein 438)
- CCDC74B (coiled-coil domain containing 74B)
- HOXD8 (homeobox D8)
- KDM4F (lysine demethylase 4F (putative))
- TRIM64C (tripartite motif containing 64C)
- TRIM43 (tripartite motif containing 43)
- CACNG6 (calcium voltage-gated channel auxiliary subunit gamma 6)
- SFTPD (surfactant protein D)
- LY6G6C (lymphocyte antigen 6 family member G6C)
- TRIM51 (tripartite motif-containing 51)
- H3C14 (H3 clustered histone 14)
- KDM4D (lysine demethylase 4D)
- SIGLEC6 (sialic acid binding Ig like lectin 6)
- TRIM49D1 (tripartite motif containing 49D1)
- UNC5CL (unc-5 family C-terminal like)
- SMARCA4 (SWI/SNF related BAF chromatin remodeling complex subunit ATPase 4)
- TRIM49 (tripartite motif containing 49)
- CD33 (CD33 molecule)
- TRIM43B (tripartite motif containing 43B)
- CCDC74A (coiled-coil domain containing 74A)
- TRIM49B (tripartite motif containing 49B)
- KDM4E (lysine demethylase 4E)
- PNPLA5 (patatin like domain 5, triacylglycerol lipase)
- TRIM49D2 (tripartite motif containing 49D2)
- TNNT2 (troponin T2, cardiac type)
- H3C13 (H3 clustered histone 13)
- TRIM51G (tripartite motif-containing 51G)
- ADAMTSL1 (ADAMTS like 1)
- TRIM64B (tripartite motif containing 64B)
- INSL3 (insulin like 3)
- TRIM77 (tripartite motif containing 77)
- SMIM45 (small integral membrane protein 45)
- TRIM49C (tripartite motif containing 49C)
- KCNH6 (potassium voltage-gated channel subfamily H member 6)
- TMCC3 (transmembrane and coiled-coil domain family 3)
- TREML2 (triggering receptor expressed on myeloid cells like 2)
- H3C15 (H3 clustered histone 15)
- WNT6 (Wnt family member 6)

Study: PMC8390644
